assay
Homo sapiens, Harmonizome dataset GeneRIF Biological Term Annotations

Set type: biological term
Association: gene-biological term associations from literature-supported statements describing functions of genes
Measurement: association by literature curation

Genes (504):
TWIST1, VEGFC, FMR1, KCNA5, KHDRBS1, ACTB, CHUK, ANK1, POU2F1, HRAS, HTN3, DMD, TP63, CENPC, GLB1, CD209, HP, BAX, CYP1A1, CYP2A6, UFM1, MON1B, SCN10A, IL17F, SYN1,
SYP, TNF, TDP1, POMGNT1, RAC1, CENPS, EP300, GJB2, XPNPEP2, SRCAP, HSD11B1, PHLDA2, IGF1R, PLG, AGER, SOX5, TNNI3, HLA-A, UBN1, KLK3, TP73, NOX5, CCHCR1, SOX11, SERPINE1,
PCNA, MGAT5, NFATC2, CLU, EGF, SEMA3F, KIT, CELA1, CDK6, PROM1, CNTF, F10, CXCR4, TGFBR2, STK11, GLO1, XIAP, BDNF, TGFB1, PLAU, PROC, ACTN4, GSTM1, HDAC4, DMBT1,
TP53, CD36, KITLG, CX3CR1, BLM, POU5F1, PCAT4, SMARCB1, GART, CD200, APOBEC3A, RPE65, NAT1, HMGB1, RUNX2, GLS2, CX3CL1, OLR1, ADRA1B, SCTR, CTNS, PGR, SOX15, MSRB3, ATM,
TNFRSF12A, RYR3, SLC5A5, TFF3, MAG, MAPK1, AGR2, CYC1, GRIK1, HNRNPK, MIA, NKX2-1, PTPRS, MDK, ACO1, AR, NUP214, GRP, PKP3, THBD, TMPRSS2, LRG1, REN, IL3RA, DNM1L,
HACL1, BACE1, STIP1, FABP3, PCA3, RYR2, SLC5A1, SIGMAR1, BIRC5, EPX, IDH1, F8, CHGA, KRT19, VIM, HOXD13, F2, CFTR, CBS, CD244, MPV17, NOP53, PRKDC, ACVR2B, ITGB2,
KCNQ2, ERBB2, ATF3, PLCE1, ZNF266, SAA1, NANOGP8, SORBS3, MAP3K8, TPO, AQP4, GHR, CEACAM5, BRCA1, CES1, AKT1, HMGCL, ALDOB, PLK2, KIF7, MAPT, EPO, ITGA9, TYMS, NFKBIA,
GAS1, SLC2A4, CYP2C19, TGM7, HLA-B, CCR3, GRIN1, PZP, CXCL8, HMOX1, IFNG, LRRK2, TNNT2, PIK3CA, PRMT1, LGALS4, ACE, CST3, DLGAP5, HIF1A, HBG1, FGF10, CHEK2, ROCK1, GSK3B,
MACROD2, EIF4E2, SOX9, POR, APP, SLC10A2, CDK4, INO80, APOE, PDX1, NPPC, OGG1, ADCYAP1R1, CXCL12, POMT1, CST6, PAPPA2, IL22, KRAS, ABCB1, NUP107, DSG3, DYNC2H1, IL33, USF1,
IFNB1, FFAR1, CTCF, APOH, COL4A5, JAG2, DYSF, KLF8, JAZF1, C1QA, GUCY2C, PLA2G7, SLC4A1, KCNQ3, PPARA, CD4, KIN, CLEC7A, FCER2, LDLR, ETV4, CREM, LCK, JAK2, DYNC1H1,
VEGFA, TNFSF12, PIP4K2B, ADORA2A, AHSG, SULF2, RRM2B, ERG, FGF2, F5, PLK3, CLEC12A, STAT3, GADD45A, NDRG2, TPH2, C3, PTPRN, POU2F2, ADRB2, IFNL3, MYCN, RAN, ICAM1, CYP3A5,
SPI1, ANGPT2, PFN1, PPARG, TLR5, CTNNB1, D2HGDH, TLX3, FGF16, TFE3, PRSS8, CALR, SOD1, LCT, ABCG2, DICER1, F7, TGM1, ECE2, UGT2B17, ITGAL, NEWENTRY, FCGR3A, TFRC, TLR4,
KCNH2, PDHA1, SLC30A8, CD63, NF1, CRP, CYP3A4, POLR2E, NGF, CLPP, MPO, SLC1A2, IGFBP2, P2RY12, FHL1, SGPL1, MAPK3, BST2, CREBBP, GTF2F2, FGFR3, TLR9, BRCA2, NCAM1, MDM2,
EXOSC5, KAT5, LGALS3, F9, ITGB1, NDUFS1, ZNF438, OXSR1, MIR10B, PIM1, REST, MIR26A1, EMD, NFKB1, MMP9, VCAM1, PROX1, CYP2C9, CLPX, TEK, FOXP3, AGXT, HAMP, RHOD, S100B,
PTPN1, SLC6A4, AMH, NCOA1, SNCA, ALDH2, TCF3, ME2, CNR1, MUCL1, ALK, LIMK2, CETP, RCAN3, ABCC3, GATA2, SOX10, VKORC1, SEC31A, EYA2, APRT, TNFRSF9, SHOX2, PLK1, MIR124-1,
SH2D1A, GABRB1, LONP1, LIMK1, CD1A, GLA, ZNF219, ADIPOQ, CYP2J2, REG4, MUC2, ALOX5, CYP2D6, CA6, FSCN1, RHD, DKK1, FGFR1, HEXA, BRAF, IKBKB, EMX2, PRTN3, ZFP36, PTN,
CSNK2A1, SP1, GATA1, IL10, SNW1, CYP2B6, S100A7, SCARB1, PIK3C3, CYP1A2, IPO7, PTEN, ALPL, CDKN1C, MFAP5, PPARGC1A, CD38, F3, F13B, SBDS, RPS19, BCR, CTNND1, NPM1, MUC1,
TG, SELP, XRCC1, MAVS, RET, POLR2A, GNAS, MLH1, VASP, DEFA1, SPARC, IL33R, CEACAM7, ABL1, STAB1, YWHAQ, ITGA4, NR1I2, CDK9, GLI1, ARG1, EGFR, H2AX, VASH1, EPHA1,
TLR2, TCF7L2, CDKN2A, HNF4A, RAB5A, ESR1, VANGL1, SNCB, PSORS1C1, MGMT, ATF2, CHD9, IL1B, PLAUR, EPAS1, ADAMTS13, EPB42, AHCY, CCBE1, FHIT, ALDH1A1, SHOX, JUN, MX1, ALB,
IL17A, KLF4, SEPTIN9, SPP1, CD59, SLC6A6, TCF4, NOS2, EIF3F, WIPI1, PTPRC, MS4A1, CAMK2A, MYH9, PSEN1, GAPDH, CCR5, ELAVL1, NMUR2, SUZ12, NKX2-3, STAU1, RASGRP2, DKK3, STAT4,
IL6, SOX2, PBX3, WT1
